Organism: Homo sapiens
Source: DisGeNET, all sources
Class: Neoplastic Process; Experimental Model of Disease

Score 0.3 or more (66):
ERBB2, HIF1A, SPP1, VEGFA, TNFSF10, ABL1, AHR, ARNT, AXL, CCND1, BCR, BRAF, BSG, CDH1, CDK4, NQO1, ENO2, F2R, HGF, HRAS, HRH2, IFNB1, IFNG, IL2, IL12A,
IL12B, KIF11, KRAS, LECT2, NRAS, PCNA, MAPK7, PRNP, RB1, RELA, SPARC, STAT3, STIM1, TNF, TXN, URI1, TOB1, ARL6IP5, PUF60, POLR1H, ERGIC3, MIR143, MIR34B, MIR337, MIR369,
MIR370, MIR379, MIR381, MIR382, MIR433, MIR431, MIR376B, MIR485, MIR495, MIR506, MIR487B, MIR654, MIR758, MIR770, MIR300, MIR1193

Score 0.1 to 0.3 (3):
LDHA TP53 TP63

Score below 0.1, mostly text-mined (26):
ABCB1, AFP, VCAN, TYMP, EPAS1, FLT3, FLT4, IL18, KDR, KPNA2, L1CAM, EPCAM, MUC1, NTS, NTSR1, MAPK3, S100A6, EIF3B, SCO2, PDPN, HPSE, IL24, CRTC1, SULF2, COL18A1,
DNLZ

Disease: Neoplasms, Experimental
UMLS: C0027659
